Organism: Mus musculus
Source: Gene Ontology annotations
Aspect: biological process
Evidence codes: IBA biological aspect of ancestor; IDA direct assay; IEA electronic annotation; ISO sequence orthology; ISS sequence or structural similarity

Genes annotated directly (8):
- Fut4 (fucosyltransferase 4): involved in, ISS; IEA; ISO
- Gla (galactosidase, alpha): involved in, ISS; IBA; ISO
- Mogs (mannosyl-oligosaccharide glucosidase): involved in, IEA
- St6gal2 (beta galactoside alpha 2,6 sialyltransferase 2): involved in, ISS; ISO
- St8sia2 (ST8 alpha-N-acetyl-neuraminide alpha-2,8-sialyltransferase 2): involved in, IBA; IEA; ISO
- St8sia3 (ST8 alpha-N-acetyl-neuraminide alpha-2,8-sialyltransferase 3): involved in, IBA; IEA; ISO
- St8sia4 (ST8 alpha-N-acetyl-neuraminide alpha-2,8-sialyltransferase 4): involved in, IBA; IEA; ISO
- St8sia6 (ST8 alpha-N-acetyl-neuraminide alpha-2,8-sialyltransferase 6): involved in, IDA PMID:11980897; IBA

Genes annotated directly: involved in, IBA (7):
Naga, St6galnac3, St6galnac4, St6galnac5, St6galnac6, St8sia1, St8sia5

Further genes annotated to more specific terms (29):
Abo B3galnt1 B3galt1 B3galt2 B4galt1 Ctbs Fut1 Fut2 Fut2b Fut9 Gm2a Hexb Lalba Lct Man2b2 Man2c1 Mgam Mgat2 Mpdu1 Neu1 Neu2 Neu3 Neu4 Npc1 Sis
St3gal2 St3gal4 St6galnac1 Treh

GO term: oligosaccharide metabolic process
The chemical reactions and pathways involving oligosaccharides, molecules with between two and (about) 20 monosaccharide residues connected by glycosidic linkages.
Identifier: GO:0009311
Synonyms: oligosaccharide metabolism
Parent terms: is a carbohydrate metabolic process
Child terms with annotated genes: disaccharide metabolic process (6); oligosaccharide biosynthetic process (17); oligosaccharide catabolic process (13); cyclodextrin metabolic process (1)
